GO term: cellular pigmentation
Species: Xenopus tropicalis
Database: Gene Ontology annotations
Description: The deposition or aggregation of coloring matter in a cell.
Identifier: GO:0033059
Parent terms: is a cellular process; is a pigmentation
Child terms with annotated genes: cellular pigment accumulation (1); pigment granule organization (11); pigment granule localization (6)
Aspect: biological process
Evidence codes: IBA biological aspect of ancestor

Genes annotated directly (1):
- pomc (proopiomelanocortin): involved in, IBA

Further genes annotated to more specific terms (16):
mreg, bbs5, tyrp1, arl6, abcb6, ap3b1, LOC100144286, hps1, pmel, pikfyve, gpr143, rab11a, shroom2, LOC100492396, hps4, gpr143l
